Disease: amyotrophic lateral sclerosis type 15
Species: Rattus norvegicus
Database: Alliance of Genome Resources disease annotations
Description: An amyotrophic lateral sclerosis that has material basis in mutation in the UBQLN2 gene on chromosome X.
Identifier: DOID:0060206
Synonyms: ALS15; amyotrophic lateral sclerosis 15; amyotrophic lateral sclerosis 15, with or without frontotemporal dementia; UBQLN2-RELATED DISORDER
Parent terms: is a amyotrophic lateral sclerosis; is a frontotemporal dementia
Evidence codes: IEA electronic annotation

Associated genes (6):
- Ubqln1 (ubiquilin 1): implicated via orthology, IEA based on DSK2 (Sce), Ubqn (Dme)
- Ubqln2 (ubiquilin 2): implicated via orthology, IEA based on DSK2 (Sce), UBQLN2 (Hsa), Ubqn (Dme)
- Ubqln3 (ubiquilin 3): implicated via orthology, IEA based on DSK2 (Sce)
- Ubqln4 (ubiquilin 4): implicated via orthology, IEA based on DSK2 (Sce), Ubqn (Dme)
- Ubqln5 (ubiquilin 5): implicated via orthology, IEA based on DSK2 (Sce)
- Ubqlnl (ubiquilin-like): implicated via orthology, IEA based on DSK2 (Sce)
